Set: abnormal brain ventricular system morphology
Species: Mus musculus (genes given as human orthologs)
Database: Harmonizome dataset MPO Gene-Phenotype Associations
Description: any structural anomaly of the brain ventricles, their associated choroid plexuses or the intercommunicating channels that connect the ventricular system (Mammalian Phenotype Ontology, MP_0002200)
Link: http://www.informatics.jax.org/searches/Phat.cgi?id=MP:0002200
Set type: phenotype
Association: gene-phenotype associations from phenotyping studies of knockout mice
Measurement: association by various assays depending on phenotype

Genes (229):
SOCS7, PDE11A, HYDIN, DHCR7, CCDC40, TINF2, MNS1, SCRIB, BASP1, STK36, NFIA, SLC17A6, PROS1, TUBB2B, PHGDH, LIPA, GFAP, CASP3, NHERF1, IFT172, OPHN1, PFDN1, ANP32B, ADGRA2, ITGAV,
NEU1, OTX1, CD247, PRDM16, NRDC, DPCD, SUZ12, NFIX, ATXN1L, DSCAM, OTP, SLC25A12, LMX1A, MBOAT7, PATZ1, BBS2, ITGB8, BRD7, OTX2, TSKU, ATXN1, FOXC1, KIF19, NPAS3, EN1,
PAFAH1B1, LATS2, MDM4, TDO2, LBR, ADD1, E2F5, DNAAF4, NRP2, ASPA, DNAH5, MYCBP2, CLCN3, FES, LRP8, KDM2B, MAPK8IP3, PKD1, TRIM71, ARHGAP35, CASP9, GLI2, TAL2, ANK2, NME7,
DLG5, HTT, KIF27, IGF2BP1, SDCCAG8, TMEM67, BBS1, TGIF1, RB1, SLC4A10, APAF1, WASF2, NINJ1, CABLES1, MYH10, ARHGAP5, EMX2, CDK5RAP2, SOX2, USP18, ZIC2, DNAAF2, LLGL1, ID4, DNM2,
RFX4, NOTCH3, PPARD, NCOR1, TRAM2, JAM3, SCN8A, SPEF2, MTF2, BBS4, DLL3, NME5, ARNT2, MKS1, MANBA, ATF2, MAP1B, FKRP, HSF1, CHN1, OTC, MKKS, CELSR2, TOM1L2, CCR6,
POMGNT1, PHOX2B, PTPN9, CP, HSF2, CLIP2, CCDC57, RPS7, GLI3, SPTAN1, EFHC1, FGFR2, FGFRL1, RPS6KA5, VAC14, GSX2, PRNP, CACNA1C, KIF2A, WNT1, SLC25A19, ITGB1, LRP2, ATP1B2, SMARCC1,
ARX, FUZ, TEAD1, PFDN5, SPAG6, RPGRIP1L, ULK4, LUZP1, RND3, SRGAP3, LHX5, PAX3, POMK, MARCKS, ASPM, COL18A1, SOX3, CHL1, AK8, MARCKSL1, ATAT1, FZD3, CDON, NAPA, AK7,
TP73, NR2E1, APOB, TP53BP2, MSI1, AKT3, PAK1IP1, ARL6, ODAD2, KIDINS220, GTF2IRD1, NFIB, SMPD1, AP4E1, PAX2, SLX4, CFL1, PSAP, B4GALT2, NEK1, UCHL5, FREM2, GBX2, AGA, COL10A1,
COL4A1, ERBB3, CYCS, CDK5R1, SMURF2, TPBG, GDF7, SLC29A4, MSX1, SLC39A4, ZIC5, VANGL2, KIF3A, ZNF423, KIF7, PSEN1, PRMT3, VAV2, VCL, PLXNB2, L1CAM, DNAI1, FOXJ1, HSD17B2, CHD7,
WASF1, EIF4H, CCL22, NCOA6
